Organism: Xenopus tropicalis
Source: Gene Ontology annotations
Aspect: biological process
Evidence codes: ISS sequence or structural similarity

Genes annotated directly (1):
- abcb6 (ATP binding cassette subfamily B member 6 (LAN blood group)): acts upstream of or within, ISS

GO term: heme transmembrane transport
The process in which heme, any compound of iron complexed in a porphyrin (tetrapyrrole) ring, is transported from one side of a membrane to the other by means of some agent such as a transporter or pore.
Identifier: GO:0035351
Synonyms: heme membrane transport
Parent terms: is a heme transport; is a iron ion transmembrane transport
